# MP_THICK_ATRIOVENTRICULAR_VALVE

Organism: Mus musculus
Source: MSigDB 2026.2.Mm, Mammalian Phenotype Ontology

an increase in the ratio of an atrioventricular valve wall thickness to the atrioventricular septum thickness

Members (18):
Dock1, Hey2, Foxm1, Arsb, Dchs1, Adam17, Efnb2, Adam19, Hbegf, Ntf3, Cybb, Cxcr4, Fgfrl1, Tnf, Efna1, Galnt1, Flna, Tgfb2

Exact source: MP:0031574
